Organism: Rattus norvegicus
Source: SMPDB, Enrichment Map gene sets
Note: members projected from human orthologs

Genes (7):
Akt1, Pik3cg, Pik3r6, Plcb1, Plcg1, Prkca, Vav1

Pathway: Phospholipase C Signaling Pathway
Identifier: SMP0063783
